GO term: negative regulation of gastrin-induced gastric acid secretion
Species: Rattus norvegicus
Database: Gene Ontology annotations
Description: Any process that stops, prevents or reduces the frequency, rate or extent of gastrin-induced gastric acid secretion.
Identifier: GO:1903640
Synonyms: down regulation of gastrin-induced gastric acid secretion; down-regulation of gastrin-induced gastric acid secretion; downregulation of gastrin-induced gastric acid secretion
Parent terms: is a negative regulation of gastric acid secretion; is a regulation of gastrin-induced gastric acid secretion
Regulates: negatively regulates gastrin-induced gastric acid secretion
Aspect: biological process
Evidence codes: IBA biological aspect of ancestor; IDA direct assay

Genes annotated directly (1):
- Sct (secretin): involved in, IDA PMID:11123201; IBA
